# G-protein gamma-like domain

Organism: Homo sapiens
Source: Harmonizome dataset InterPro Predicted Protein Domain Annotations
Set type: protein domain
Association: protein-protein domain associations by sequence similarity to domain signatures
Measurement: association by computational motif search

Genes (16):
- RGS11 (regulator of G protein signaling 11)
- GNGT2 (G protein subunit gamma transducin 2)
- GNG11 (G protein subunit gamma 11)
- RGS6 (regulator of G protein signaling 6)
- GNG8 (G protein subunit gamma 8)
- GNG3 (G protein subunit gamma 3)
- GNG13 (G protein subunit gamma 13)
- GNG5 (G protein subunit gamma 5)
- GNG7 (G protein subunit gamma 7)
- GNG2 (G protein subunit gamma 2)
- GNGT1 (G protein subunit gamma transducin 1)
- GNG4 (G protein subunit gamma 4)
- GNG12 (G protein subunit gamma 12)
- RGS9 (regulator of G protein signaling 9)
- GNG10 (G protein subunit gamma 10)
- RGS7 (regulator of G protein signaling 7)

Link: https://www.ebi.ac.uk/interpro/entry/IPR015898
